Organism: Homo sapiens
Source: Harmonizome dataset MotifMap Predicted Transcription Factor Targets
Set type: transcription factor
Association: target gene-transcription factor associations predicted using known transcription factor binding site motifs
Measurement: association by computational motif search

Genes (58):
ASB7, ASIC4, ATP9B, BTF3, CLSTN2, DENND4B, DSC2, EFCAB14, EWSR1, FLRT1, FOXP2, GBE1, GRIP1, HDAC9, HMGA2, HYPK, JAG1, JMJD1C, KCNJ3, KHDRBS2, KIRREL3-AS2, LBX2-AS1, LGSN, LPAR4, LRRN2,
MAPKAP1, MEIS1, MIR2113, MIR4297, MIR4785, MIR4794, MIR548AA1, MIR548D1, MSGN1, MSL1, NEUROG1, NHLRC2, NRG3, NTNG1, NTPCR, OLFM2, PATJ, PHF6, PRDM12, PRDM8, PSMA1, SAP30L, SLC15A5, SMARCA2, STK38L,
TEX30, TSHZ1, TSHZ2, USP3, XRCC6, ZIC1, ZMYND8, ZNF804A

Gene set: Barhl2
BarH-like homeobox 2.  (NCBI Entrez Gene Database, 343472)
